abnormal fatty acids level
Mus musculus, Mouse Genome Informatics, Mammalian Phenotype annotations of single-gene genotypes

any anomaly in the concentration of aliphatic monocarboxylic acids derived from or contained in esterified form in an animal or vegetable fat, oil or wax; natural fatty acids commonly have a chain of 4 to 28 carbons (usually unbranched and even-numbered), which may be saturated or unsaturated

Identifier: MP:0005280
Synonyms: abnormal fatty acid level
Parent terms: is a abnormal lipid level
Child terms with annotated genes: increased fatty acids level (151); decreased fatty acids level (153); abnormal free fatty acids level (232)

Genes whose perturbation gives this phenotype (15):
- Agpat2 (1-acylglycerol-3-phosphate O-acyltransferase 2): Agpat2<tm1Garg>/Agpat2<tm1Garg> PMID:19187773
- Cd36 (CD36 molecule): Cd36<tm1Mfe>/Cd36<tm1Mfe> PMID:12923231
- Cyp4v3 (cytochrome P450, family 4, subfamily v, polypeptide 3): Cyp4v3<tm1(KOMP)Vlcg>/Cyp4v3<tm1(KOMP)Vlcg> PMID:25118264
- Elovl4 (ELOVL fatty acid elongase 4): Elovl4<tm1Rayy>/Elovl4<+> PMID:17003453
- Elovl6 (ELOVL fatty acid elongase 6): Elovl6<Gt(OST222498)Lex>/Elovl6<Gt(OST222498)Lex> PMID:17906635
- Gpam (glycerol-3-phosphate acyltransferase, mitochondrial): Gpam<tm1Rcol>/Gpam<tm1Rcol> PMID:12417724
- Hadh (hydroxyacyl-Coenzyme A dehydrogenase): Hadh<tm1Csta>/Hadh<tm1Csta> PMID:20670938
- Lipe (lipase E, hormone sensitive type): Lipe<tm1Rze>/Lipe<tm1Rze> PMID:11717312
- Lrp6 (low density lipoprotein receptor-related protein 6): Lrp6<tm1Arma>/Lrp6<tm1Arma> PMID:24506864
- Mmut (methylmalonyl-Coenzyme A mutase): Mmut<tm1.1Mrb>/Mmut<tm1.1Mrb> PMID:27519416; Mmut<tm1Pai>/Mmut<tm1.1Mrb> PMID:27519416
- Pex1 (peroxisomal biogenesis factor 1): Pex1<tm1.1Hrw>/Pex1<tm1.1Hrw> PMID:31207289
- Slc20a1 (solute carrier family 20, member 1): Slc20a1<tm1Lbek>/Slc20a1<tm1Lbek> PMID:20161774
- Slc27a1 (solute carrier family 27 (fatty acid transporter), member 1): Slc27a1<tm1Jkk>/Slc27a1<tm1Jkk> PMID:14991074
- Tlr4 (toll-like receptor 4): Tlr4<Lps-d>/Tlr4<Lps-d> PMID:17519423
- Tmlhe (trimethyllysine hydroxylase, epsilon): Tmlhe<em1Plaa>/Tmlhe<em1Plaa> PMID:34728372

Further genes annotated to more specific terms (276):
Lepr, Mindy1, Pklr, Igf2bp2, Ppargc1b, Lonrf3, Gfm1, Syce1l, Apc, Dap, Pex10, Slc2a4, Irs2, Acot11, Ppm1l, Sis, Angptl8, Dnajc9, Irs1, Cc2d1b, Rfc1, Lgals7, Pdk4, Slc6a3, Dgat2,
Foxa2, Mfsd2a, Bscl2, C2cd5, Ccl2, Elovl2, Pnpla3, Scd2, Zfp637, Ca7, Sdha, Osmr, Sgms2, Bbs12, Pnpla2, Or4m1, Crebbp, Arv1, Fads2, Il10, Resp18, C3, Ccar2, Stat6, Lpin2,
Zfp346, Ncor1, Arrb2, Txnip, Rarres2, Polr2h, Mlxipl, Crhr2, Map3k1, Ucp1, Kcnh3, Adck2, oed, Ankrd26, Apol6, Ccdc18, Ppara, Acsbg1, Ppard, Kdm3a, Cavin1, Sra1, C1qtnf1, Plin2, Pnpla1,
Fabp4, Them5, Cldn12, Pex11a, Tbc1d22a, Ank2, Plin5, Cenpo, Eci1, Hspb3, Bmal1, Hrh1, Ap2a2, Adra1b, Acss1, Itga8, Ncald, 3930402G23Rik, C3ar1, Ehd2, Nsun2, Amacr, Acot13, Ces1g, Acacb,
Bco1, Irf8, Ces1d, Ctf1, Nucb2, Cav1, Olah, Apoa2, Cideb, Adtrp, Cidea, Gt(ROSA)26Sor, Npy1r, Pycr1, Pon3, Pgrmc1, Ffar2, Msx1, Neu4, Prkaa2, Osm, Ppil3, Bloc1s2, Neu2, Abcg8,
Lacc1, Snf8, Gck, Ahsg, Slc43a2, Rpa1, Ypel4, Epm2a, Sorbs2, Tbc1d4, Lipa, Nos3, Kif26b, Foxo1, Dpy19l3, Mc4r, Dip2b, Cebpb, Cdk15, Sgms1, Krt7, Acadl, Mirc13, Diaph3, Pex7,
Nmu, Dctn4, Ift25, H1f10, Ralgapa1, Fgf21, Ndufs6, Angptl6, Tnf, Ncoa3, Sec24a, Col18a1, Nadk2, Mmp8, Cidec, Pparg, Slc2a2, Kmt2b, Nfkb1, Dusp1, C1qtnf2, Lgals12, Cpt1a, Mboat7, Mier1,
G0s2, Plscr3, Aldh2, Plin1, Dop1b, Cacna2d3, Scd1, Iigp1c, Tigit, Klc2, Zeb1, Abhd5, Ccny, Sidt2, Ucp3, Fgl1, Ccdc120, Cyp27a1, Fads3, Adipoq, Decr1, Hsd17b4, Cbl, Fabp3, Hnf4a,
Ldlr, Zbtb32, Pex2, Scube3, Crbn, Fam13a, Tlr2, Mgat4a, Hsd3b7, Fabp7, Prep, Bcat2, Phyh, Csf2, Ccdc80, Plaat3, Mpzl3, P2ry13, Dbn1, Abcd1, Rpn2, Nr1h4, Rint1, Tgfbr2, Cldn19,
Inpp5k, Mgll, Frrs1, Lpin1, Ecscr, Dhx30, Acbd5, Tpgs2, Asxl1, Scp2, Mir22, Crtc3, Gk, Insr, Abcd2, Cyb5d1, Dnajc15, Ska2, Snrk, Agtrap, Ndufa1, Dennd5b, Hbs1l, Tyk2, Gfral,
Emid1, Rnf169, Echs1, Adcyap1, Nuak2, Pla2g2d, Chn1, Palb2, Slc27a5, Pitx3, C5ar1, Ceacam16, Lep, Inppl1, Angptl3, Actb, Nfkbid, Hadha, Ap4e1, Chd7, Trmt10a, Zdhhc4, Sar1b, Rock2, Stard10,
Pde3b
